Organism: Saccharomyces cerevisiae
Source: YeastEnrichr library KEGG 2019
Set type: genes taking part in a curated pathway

Genes (130):
- CDC45 (DNA replication initiation factor CDC45)
- GPR1 (Gpr1p)
- SWI4 (SBF complex DNA-binding subunit SWI4)
- TPK3 (cAMP-dependent protein kinase catalytic subunit TPK3)
- MAD1 (coiled-coil domain-containing protein MAD1)
- RGT2 (glucose sensor)
- SPS1 (putative serine/threonine protein kinase SPS1)
- TOR2 (phosphatidylinositol kinase-related protein kinase TOR2)
- RTS1 (protein phosphatase 2A regulatory subunit RTS1)
- MAM1 (Mam1p)
- CDC6 (AAA family ATPase CDC6)
- APC11 (anaphase promoting complex subunit 11)
- GIP1 (protein phosphatase regulator GIP1)
- HXT6 (hexose transporter HXT6)
- MSN2 (stress-responsive transcriptional activator MSN2)
- GLC7 (type 1 serine/threonine-protein phosphatase catalytic subunit GLC7)
- CLN2 (cyclin CLN2)
- HXT1 (hexose transporter HXT1)
- CYR1 (adenylate cyclase)
- CLB4 (B-type cyclin CLB4)
- SSP1 (Ssp1p)
- CDC26 (anaphase promoting complex subunit CDC26)
- ORC5 (origin recognition complex subunit 5)
- SWE1 (tyrosine protein kinase SWE1)
- LRS4 (Lrs4p)
- HXT4 (hexose transporter HXT4)
- BUB1 (protein kinase BUB1)
- TPD3 (protein phosphatase 2A structural subunit TPD3)
- CDC27 (anaphase promoting complex subunit CDC27)
- CDC15 (serine/threonine protein kinase CDC15)
- SPO12 (Spo12p)
- RAD53 (serine/threonine/tyrosine protein kinase RAD53)
- SNF1 (AMP-activated serine/threonine-protein kinase catalytic subunit SNF1)
- CLB6 (B-type cyclin CLB6)
- APC4 (anaphase promoting complex subunit 4)
- IME2 (protein kinase IME2)
- DMC1 (recombinase DMC1)
- ZIP1 (Zip1p)
- PPZ2 (salt homeostasis regulator)
- CDC16 (anaphase promoting complex subunit CDC16)
- CLB5 (B-type cyclin CLB5)
- SNF3 (glucose sensor)
- SWM1 (Swm1p)
- SPS4 (Sps4p)
- ORC1 (origin recognition complex subunit 1)
- ORC3 (origin recognition complex subunit 3)
- MEC3 (Mec3p)
- SOK2 (Sok2p)
- CDC20 (ubiquitin-protein transferase activating protein CDC20)
- HMRA1 (Hmra1p)
- MSN4 (stress-responsive transcriptional activator MSN4)
- HXT7 (hexose transporter HXT7)
- SWI6 (transcriptional regulator SWI6)
- CLN3 (cyclin CLN3)
- APC5 (anaphase promoting complex subunit 5)
- APC1 (anaphase promoting complex subunit 1)
- IME1 (transcription factor IME1)
- HOP1 (Hop1p)
- MCM7 (DNA replication licensing factor MCM7)
- SMC3 (cohesin subunit SMC3)
- RIM11 (serine/threonine protein kinase RIM11)
- HMLALPHA2 (homeodomain mating type protein alpha2)
- HXT8 (hexose transporter HXT8)
- PPZ1 (salt homeostasis regulator)
- UME6 (DNA-binding transcriptional regulator UME6)
- HXT11 (hexose transporter HXT11)
- CDC14 (phosphoprotein phosphatase CDC14)
- HXT9 (hexose transporter HXT9)
- DOC1 (anaphase promoting complex subunit DOC1)
- HXT13 (hexose transporter HXT13)
- CDC7 (serine/threonine protein kinase CDC7)
- APC9 (anaphase promoting complex subunit 9)
- CDC28 (cyclin-dependent serine/threonine-protein kinase CDC28)
- IRR1 (cohesin subunit IRR1)
- ORC6 (origin recognition complex subunit 6)
- RAS2 (Ras family GTPase RAS2)
- ORC2 (origin recognition complex subunit 2)
- CDC23 (anaphase promoting complex subunit CDC23)
- MATALPHA2 (homeodomain mating type protein alpha2)
- APC2 (anaphase promoting complex subunit 2)
- HXT2 (hexose transporter HXT2)
- HXT3 (hexose transporter HXT3)
- ORC4 (origin recognition complex subunit 4)
- RED1 (Red1p)
- MCM3 (MCM DNA helicase complex subunit MCM3)
- CDC5 (polo kinase CDC5)
- GPA2 (guanine nucleotide-binding protein subunit alpha)
- CLB3 (B-type cyclin CLB3)
- TPK1 (cAMP-dependent protein kinase catalytic subunit TPK1)
- MEK1 (serine/threonine protein kinase MEK1)
- MEC1 (protein kinase MEC1)
- HXT5 (hexose transporter HXT5)
- MCM2 (MCM DNA helicase complex subunit MCM2)
- AMA1 (Ama1p)
- CLB1 (B-type cyclin CLB1)
- HXT16 (hexose transporter HXT16)
- SPO11 (DNA topoisomerase (ATP-hydrolyzing))
- PPQ1 (protein-serine/threonine phosphatase)
- RAD24 (Rad24p)
- DDC1 (Ddc1p)
- SMC1 (cohesin subunit SMC1)
- SIC1 (cyclin-dependent protein serine/threonine kinase inhibiting protein SIC1)
- SPR3 (septin SPR3)
- PDS1 (securin)
- PPH21 (phosphoprotein phosphatase 2A catalytic subunit PPH21)
- MAD2 (spindle checkpoint protein MAD2)
- HXT15 (hexose transporter HXT15)
- GAL2 (galactose permease GAL2)
- NDT80 (transcription factor NDT80)
- MCM6 (MCM DNA helicase complex subunit MCM6)
- CHK1 (serine/threonine protein kinase CHK1)
- RAD17 (Rad17p)
- DBF4 (protein serine/threonine kinase activating protein DBF4)
- RIM15 (protein kinase RIM15)
- MND2 (Mnd2p)
- HMRA2 (homeodomain mating type protein a2)
- SGO1 (Sgo1p)
- MCM5 (MCM DNA helicase complex subunit MCM5)
- REC8 (Rec8p)
- PPH22 (phosphoprotein phosphatase 2A catalytic subunit PPH22)
- SUM1 (Sum1p)
- TPK2 (cAMP-dependent protein kinase catalytic subunit TPK2)
- HXT17 (hexose transporter HXT17)
- ESP1 (separase)
- RME1 (Rme1p)
- RAD9 (chromatin-binding protein RAD9)
- TAH11 (Tah11p)
- SLK19 (Slk19p)
- MCM4 (MCM DNA helicase complex subunit MCM4)
- HXT10 (hexose transporter HXT10)

Gene list: Meiosis
